# nocturnal

Organism: Homo sapiens
Source: Harmonizome dataset GeneRIF Biological Term Annotations
Set type: biological term
Association: gene-biological term associations from literature-supported statements describing functions of genes
Measurement: association by literature curation

Genes (60):
AANAT ADIPOQ ADRB2 AVP BST1 C3 CD55 CD59 CHRFAM7A CHRNA2 CHRNA4 CHRNB2 CR1 CRH DEPDC5 DRD4 ECI2 EDN1 EPOR GH1 GHRH GHRL GPD1 GSTT1 HCRT
HLA-DQA1 HLA-DQB1 HLA-DRB1 HTR2A IGFBP1 IL4R IL6 JAK2 KCNE1 KCNE2 KCNH2 KCNQ1 KIR3DL1 LEP MEIS1 MMP9 MPL NOS1 NOS3 NPPB OXT PIGA PIGT PLAU PRL
PRNP REN RYR2 SCN5A SLC6A4 STAT5A STAT5B TERC TNF WT1
